# abnormal GTPase activity

Organism: Schizosaccharomyces pombe
Source: PomBase single-locus phenotype annotations

A molecular function phenotype in which the observed rate of GTPase activity is abnormal.

Genes whose perturbation gives this phenotype (1):
- orb6 (serine/threonine protein kinase Orb6): orb6-as1 (amino_acid_mutation, Not assayed or wild type, microscopy) PMID:29290560

Further genes annotated to more specific terms (5):
srp54, gap1, rho1, rhb1, dnm1

Identifier: FYPO:0001530
Parent terms: is a abnormal catalytic activity
Child terms with annotated genes: decreased GTPase activity (5)
